Pathway: Methotrexate Action Pathway
Species: Rattus norvegicus
Database: SMPDB, Enrichment Map gene sets
Identifier: SMP0000432
Note: members projected from human orthologs

Genes (10):
Dhfr, Ftcd, Ggh, Mtfmt, Mthfd1, Mthfd1l, Mthfd2, Mthfr, Mthfs, Slc46a1
